Disease: infectious mononucleosis
Species: Mus musculus
Database: Alliance of Genome Resources disease annotations
Description: A viral infectious disease that results in inflammation, located in pharynx, has material basis in Human herpesvirus 4 (Lymphocryptovirus humangamma4) and has symptom fever, has symptom fatigue, has symptom lymphadenopathy, and has symptom splenomegaly.
Identifier: DOID:8568
Synonyms: Filatov's disease; gammaherpesviral mononucleosis; Glandular Fever; monocytic angina; mononucleosis; Pfeiffer's disease
Parent terms: is a lymphoproliferative syndrome; is a Epstein-Barr virus infectious disease; is a leukocyte disease
Evidence codes: IEA electronic annotation

Associated genes (12):
- Fas (Fas cell surface death receptor): marker via orthology, IEA based on FAS (Hsa)
- Fasl (Fas ligand): marker via orthology, IEA based on FASLG (Hsa)
- Foxp3 (forkhead box P3): marker via orthology, IEA based on FOXP3 (Hsa)
- Gstm1 (glutathione S-transferase, mu 1): implicated via orthology, IEA based on GSTM1 (Hsa)
- Gstm2 (glutathione S-transferase, mu 2): implicated via orthology, IEA based on GSTM1 (Hsa)
- Gstm3 (glutathione S-transferase, mu 3): implicated via orthology, IEA based on GSTM1 (Hsa)
- Gstm6 (glutathione S-transferase, mu 6): implicated via orthology, IEA based on GSTM1 (Hsa)
- Gstt1 (glutathione S-transferase, theta 1): implicated via orthology, IEA based on GSTT1 (Hsa)
- H2-Eb1 (histocompatibility 2, class II antigen E beta): implicated via orthology, IEA based on HLA-DRB1 (Hsa)
- H2-Eb2 (histocompatibility 2, class II antigen E beta2): implicated via orthology, IEA based on HLA-DRB1 (Hsa)
- Il27 (interleukin 27): marker via orthology, IEA based on IL27 (Hsa)
- Sod2 (superoxide dismutase 2, mitochondrial): implicated via orthology, IEA based on SOD2 (Hsa)
